Disease: adrenal cortical adenoma
Species: Rattus norvegicus
Database: Alliance of Genome Resources disease annotations
Description: An adrenal adenoma that is a benign tumor of the adrenal cortex.
Identifier: DOID:0050891
Synonyms: adrenal cortical adenomas; adrenocortical adenoma; adrenocortical adenomas; Conn's disease; Conn Adenoma; Conn adenomas
Parent terms: is a adrenal adenoma; is a Adrenal Cortex Neoplasms
Evidence codes: IEA electronic annotation

Associated genes (4):
- Cyp11b1 (cytochrome P450, family 11, subfamily b, polypeptide 1): marker via orthology, IEA based on CYP11B1 (Hsa)
- Cyp11b2 (cytochrome P450, family 11, subfamily b, polypeptide 2): marker via orthology, IEA based on CYP11B1 (Hsa)
- Cyp11b3 (cytochrome P450, family 11, subfamily b, polypeptide 3): marker via orthology, IEA based on CYP11B1 (Hsa), CYP11B2 (Hsa)
- Prkaca (protein kinase cAMP-activated catalytic subunit alpha): implicated via orthology, IEA based on PRKACA (Hsa)
